Relations of Homo sapiens ROGDI in MSigDB transcription factor motif sets, through Pathway Commons

ROGDI has its expression controlled by CEBPA; DDIT3; EBF2; FOXJ2; FOXO1; FOXO4; LEF1; MEF2A; PAX4; POU1F1; POU2F1; PPARA; RUNX2; SOX5; TEAD1; ZEB1; ZHX2.